# MXRA8

Organism: Homo sapiens
Source: miEAA, NPInter precursor

microRNAs (2):
- hsa-mir-6838
- hsa-mir-181d
